Organism: Canis lupus familiaris
Source: Gene Ontology annotations
Aspect: molecular function
Evidence codes: IEA electronic annotation

Genes annotated directly (1):
- PGGT1B: contributes to, IEA | enables, IEA

GO term: CAAX-protein geranylgeranyltransferase activity
Catalysis of the reaction: geranylgeranyl diphosphate + protein-cysteine = S-geranylgeranyl-protein + diphosphate. This reaction is the formation of a thioether linkage between the C-1 atom of the geranylgeranyl group and a cysteine residue fourth from the C-terminus of the protein. The protein substrates have the C-terminal sequence CA1A2X, where the terminal residue, X, is preferably leucine and A2 should not be aromatic. Known substrates include most g-subunits of heterotrimeric G proteins and Ras-related GTPases such as members of the Ras and Rac/Rho families.
Identifier: GO:0004662
Synonyms: geranylgeranyl-diphosphate:protein-cysteine geranyltransferase activity; geranylgeranyltransferase type I activity; GGTase-I activity; GGTaseI activity
Parent terms: is a protein geranylgeranyltransferase activity
